Organism: Homo sapiens
Source: Alliance of Genome Resources disease annotations
Evidence codes: IAGP association of genotype and phenotype; IEA electronic annotation

Associated genes (3):
- ATXN7 (ataxin 7): implicated via orthology, IEA based on Atxn7 (Mmu), SGF73 (Sce) | implicated, IAGP
- ATXN7L1 (ataxin 7 like 1): implicated via orthology, IEA based on SGF73 (Sce)
- ATXN7L2 (ataxin 7 like 2): implicated via orthology, IEA based on SGF73 (Sce)

Disease: spinocerebellar ataxia 7
An autosomal dominant cerebellar ataxia that is characterized by ataxia, progressive vision loss, and failure to thrive, has material basis in mutation in the ATXN7 gene.
Identifier: DOID:0050958
Synonyms: ADCA, type II; autosomal dominant cerebellar ataxia, type II; olivopontocerebellar atrophy 3; olivopontocerebellar atrophy III; OPCA3; OPCA III
Parent terms: is a autosomal dominant cerebellar ataxia; is a olivopontocerebellar atrophy
